microRNA set: CAACAAA
Species: Rattus norvegicus
Database: miEAA, miRBase Seed family mature

microRNAs (2):
rno-miR-3065-5p, rno-miR-7a-1-3p
